Gene set: mmu-miR-380-3p
Species: Mus musculus
Database: Enrichr library TargetScan microRNA 2017
Set type: predicted targets of a microRNA
Resource: http://www.targetscan.org/

Genes (1443):
BTN2A1, Sec22a, Taok1, Ccdc181, Raph1, Yaf2, Kif5b, Klf8, Chrna7, Ywhaq, Pole3, Adam22, Nup37, Prlr, Magi3, Itpr2, Dnajb2, Zcchc24, Bora, Slc28a1, Zfp771, Ahr, Sigmar1, Sp1, Hepacam,
Exoc8, Tbl2, Pi4ka, Polr3a, TCEAL4, TMEM155, Clec12b, Evi2b, Clxn, Taok3, Gopc, Cd84, Riok2, Dld, Fgf18, Kat2b, Clcf1, Gorab, Lin28b, Slc30a7, Ccdc59, Abl1, Cerkl, Asb14, 2900026A02Rik,
Map9, Syncrip, Stub1, Cobl, Ucn2, Slc7a14, Ppargc1a, Six5, Thap7, Hdgf, Heca, Pnpt1, Zfp36l1, Ncoa4, Trhde, Mtx3, Rnf148, Cyb5b, Wnk3, Vcpip1, Acvr2a, Tmem154, Slc7a6, Oaz2, Adamtsl4,
Nr4a2, Vamp7, Cnr1, Synj2, Arrdc4, Srsf9, Susd4, Agps, Ythdf3, Tpm2, Elp3, Ncs1, Tnks, Ccbe1, Zfyve16, Slc12a1, Oas2, Opa1, Tasor, Chac2, Snx13, Clcn5, Sh3glb2, Dennd1b, Zmym2,
Synpo2, Ttc39b, Kdm5a, Actn1, Ska3, Gjd3, Amph, Lrch2, Tmem186, Cd200r1, Ccn4, Asb4, Pabir2, Tnip3, Nup153, Tlr8, Pacs1, Tnpo2, Lcor, Klf15, Zfyve21, Spns1, Cnnm1, Dcaf12l1, Phf20l1,
St8sia4, Kansl2, Slc25a36, Cend1, Dlg3, Mbd1, Gabrb2, Zkscan1, Sema5a, Zfand1, Abcc9, Ptbp3, Hip1, Csmd3, Hipk1, Khdc4, Spon2, Scara3, Trim58, Klhl1, Auts2, Hpcal4, Smarca1, Orc4, Armc2,
St8sia2, Gdnf, Creb1, Purb, Ankrd52, Rtkn2, Cacna1e, Slamf6, Frmpd1, Hacd3, Tceal3, C14ORF28, Adgrb3, Csrnp3, Glrb, Ptgs2, Nbr1, Ttc23l, Fbxo4, Casp6, Shroom4, Nsd1, Aff3, Focad, Ncoa1,
Rabl3, Rnf141, Pld1, Syngap1, Sync, Zbtb6, Fam81a, Dkc1, Il17d, Pabpc5, Lrp1b, Asb1, Adh7, Mbtd1, Ugdh, B3galnt2, Stam2, Dsg3, Scml1, Usp47, Tmprss2, Alpk3, Ambn, Tyw5, Hars2,
Dhfr, Ube2d2a, Mtmr7, Dgkg, Rc3h1, Dmtf1, Psmb2, Fat3, Trpc6, Pwwp2a, Cdyl2, Tex2, Atp2a2, Fam168b, Tbc1d7, Mxi1, Snx30, Dst, Dclre1b, Efcab7, Lta, Rerg, Ing5, Mex3b, Riok3,
Slc2a12, C7ORF25, Asf1a, Slitrk1, Wasl, Prkce, Rnf138, Tcn2, Pcmtd1, Birc6, Frmd4a, Ptger3, Lgalsl, Gabra4, Tnfaip2, Slc4a10, Nucks1, Rnf220, Gk5, Haus6, Gfod1, Lancl2, Slc35b4, Relch, Gnrhr,
Ptprb, Grin2a, Strip2, Esr1, Tpr, Olfm4, Jmjd1c, Peli2, Srsf10, Wac, Sf3b3, Sprtn, Chmp4c, Enpp6, Usf3, Itpkb, Cat, Ptpn3, Fbxo48, Ino80d, Eif3a, Hook3, Clvs1, Pcnp, Trdn,
Ncoa7, Lgals8, H3f3a, F2rl3, Lin7c, Smg1, Neto1, S1pr3, Rab39b, Zfp664, Tent5d, Zfp318, CXORF66, Ywhaz, Cdkn1b, Nfat5, Atp2c1, Zfp518a, Arhgap5, Galnt3, Btg2, Idh3a, Lrrn1, Kctd9, Trim2,
Insm1, Tnfaip1, Aak1, Tfec, Rac1, Gpr26, Oga, A1cf, Abcc3, Vps4b, C18ORF25, Rasal2, Spast, Csf2rb, Tmem263, Dennd5b, Pde3b, Dusp4, Tpm3, Asph, Ubr3, Clic6, Cbfb, C16ORF52, Shroom2,
Pianp, Hnrnph3, Myh15, Pabir1, Tldc2, Cldn16, Rmnd5a, Casz1, Gen1, STAG3L4, Zdhhc15, Atp6ap1, Dgkd, Rnf125, Smarca2, Sharpin, Nav1, Lrig1, Spin1, Dusp3, Gcsam, Pgr, Ugt2a1, Rbpms, Tbc1d2b,
Serpinb2, Pea15a, Fezf1, Dnal1, Kcna6, Rnf2, Ophn1, Cltc, Arap2, Gpr180, Prima1, Rbbp9, Prtg, Irak1, Slc25a32, Suv39h2, Sc5d, Tollip, Tspan13, Ca13, Zfp422, Serpind1, Pak5, Chd9, Igf2,
Polr3d, POC1B-GALNT4, Ehmt1, Slc39a11, Dph6, Nit2, Map7d3, Tesk2, Dlgap2, Nebl, Thap1, Sh2b3, Trpc3, Cd55, Prss56, Yap1, Lrp6, Reep3, Zc3h15, Kif3a, Elovl7, Glcci1, PRR23C, Klf12, Sema7a,
Notch1, Ccndbp1, Zeb2, Dnajc15, Tox3, Slc5a8, Ildr2, Rapgef4, Ppp1r16b, Arhgef9, Slc9a4, Slc7a11, Chl1, Odf2l, Btd, Nefl, Adam18, Ppp1r14c, C8ORF59, Polr1f, Zfp385b, Fmo1, Klf9, Snx19, Cd36,
Trpc5, Fam114a2, Eml1, Prxl2c, Grb10, C5ORF56, Aggf1, Cep44, Tigit, Mcts1, Lifr, Rnf183, Traf5, Amot, Unc5c, Arb2a, Stn1, Rgs17, Retsat, Rab3b, Enc1, Nfia, Sntb2, Zc3h14, Nudt12,
Nadk2, B3galt5, Rala, Ppat, Drp2, Tbl1xr1, Col19a1, Fzd5, Lypd6, Ppp2r1b, C9ORF139, Mapk9, Tgfbr2, Tead1, Cmtm3, Mdn1, Coq4, Wdr33, Deptor, Cit, Mid2, Mat1a, Nabp1, Enah, Stx3,
Ipo7, Tex261, Tmem33, Kcnc2, Nt5c2, Sfrp1, Cep128, Trp73, Nap1l4, Wdr72, Tsku, Sox6, ZNF286A, Tnfsf4, Cpeb2, Mbtps1, Hps1, Brwd3, Patz1, Triqk, Ctxn1, Dach1, Tab2, Adgra2, Fgfr1op2,
Nwd2, C6ORF47, Galr1, St6gal2, Acrbp, Gnai1, Yipf5, Fign, Zfp217, Luc7l2, Npnt, Dcun1d1, Arhgap20, Ptpn7, Lrp8, Smad3, Chrnb1, Ash1l, Cpsf6, Ppm1a, Ccdc80, Strn, Chrdl1, Golt1b, Agbl4,
Tspan11, Esrrb, Adcy7, Cdc16, Wsb1, Vezf1, Arhgap1, Nt5e, Adarb1, Atp11c, Nicn1, Cngb3, Gria4, Alg13, Vsnl1, Rnf150, Vps18, Bach2, Zbtb20, Bace1, Fkbp1a, Atg7, Gin1, Cyb5d1, Runx1,
Ankrd22, Stxbp5, Ypel2, Rest, Slc23a1, KIAA1143, Hhat, Atp1b4, Dkk2, Tbc1d14, Ets2, Rap1a, Pgrmc1, Atl2, Acp1, Slc1a2, Fem1c, Mtf2, Tmed1, C3ORF70, Ahi1, Kank4, Tmem237, Ak2, Fnbp1l,
Mtr, Asic5, Kdm1b, Trappc11, Wdr36, Gipc2, Ptprg, Mr1, Gid8, Arid5b, Psma7, Calcrl, Dnajc5, Mfap5, Ralgapa1, Nedd9, Amotl1, Pank1, Chmp1b, Pkia, Nln, Nkain2, Mipol1, Golga1, Hp1bp3,
Sema6a, Ca7, Fkbp7, Nt5dc3, Lrtm2, Tmem59, Gas6, Colq, Paqr9, Slc16a9, Zfp423, Calhm1, Slc1a7, Gas2l1, Slc25a37, Pes1, Clic4, Tnfaip3, Btbd7, Lysmd3, Rgs18, Fbxl19, Cacnb4, Foxj3, Lman1,
Prickle2, Dhrs11, Ric1, Foxl1, Hcn1, Tom1l2, Usp9x, C2cd2, Ppil2, Epm2aip1, Nrxn3, Ulk2, Mmp16, Ppif, Edil3, Pik3c2a, Celf2, Kansl1l, Mrs2, Cpt1a, Mrpl3, Ace, Lpp, G2e3, Tanc2,
Esyt3, Tasor2, Ttc22, Jph1, Psapl1, Slmap, Pde1c, Slc38a2, Pdcd1lg2, Capn6, Mob1b, Runx1t1, Zc3h6, Pfkfb2, Ccsap, Slc8a1, Tjp1, Azin1, Cdv3, Cmtm4, Bpnt2, Ap3m1, Dgkb, Rasl10a, Hoxb13,
Myl1, Kdelr2, Marchf1, Fshr, Bcl2l1, Srgap3, Kif20b, Svop, Osbp, Nckap1, Herc1, Dok6, Xiap, Crebrf, Bltp3a, Nedd1, Cntn1, Bola1, Rnf38, Vps37c, TMEM257, Cox11, Aplp2, Cers5, Exosc1,
Bmp3, Rock2, Nf1, Tubb1, Cttnbp2nl, Ugt2a2, Thnsl2, Mpzl2, Fbxl12, Nipsnap1, Spcs1, Sgsh, Map3k6, Impg2, Tfdp2, Rab22a, Cyp1a1, Ahrr, Acbd3, Sft2d3, Dhx40, Shmt2, Cycs, Gpr176, Clic5, Rchy1,
Il33, Zbtb42, Dcx, St8sia3, Crkl, Slc25a22, Slc35f1, Mcc, Akap6, Cyb5a, Kcnn2, Plcl1, Nfatc4, Lrrc32, Cdc25b, ZNF292, Map4k4, Per3, Etv3, Synj2bp, Flrt2, Gabrb3, Psip1, Slc16a14, Vegfa,
Eps8l2, Hs6st3, Dpyd, Slc31a2, Sytl5, Wnt3a, Hnf4g, Sox12, Chrne, Col13a1, Dock3, Slc25a24, Lrat, Samd12, Gad2, Sp3, Irgq, Ptprt, Larp4, Txlna, Emb, Mrpl17, Picalm, Vps37a, Dapp1,
Cep85l, Tpmt, Usp46, Itgb8, Jade3, Cpne3, Sorcs3, Tsc22d2, Tgfbr3, Col5a1, Sim1, Tbc1d8b, Pik3c2b, Zfp445, Thsd4, ZNF397, C5ORF51, Plscr4, Cdk6, Lcorl, Smug1, Ssh3, Sec63, Asah1, Sec62,
Nrip1, Poli, Itch, Scn2a, Vps13c, KRTAP1-1, Fryl, Slitrk4, Nmd3, Zfp46, Coq2, Slc39a10, Mbnl2, Cyria, ZNF286B, Ereg, Rab23, Vapb, Ehhadh, Fbxo45, Ppfia2, Ano4, Spata13, Tdrd7, Ero1b,
Srl, Il31, Swap70, Ccr2, Siral2, Tmcc3, Dcaf17, Cfap20, Srek1ip1, Pou2f1, Gatc, Tomm22, Adcy1, Iqgap1, Bbs4, Caln1, G6pc1, Apobec4, Mtm1, Rapgefl1, C19ORF18, Akr1c6, Kifap3, Tax1bp1, Pld5,
Chic1, Zfp280d, Nup62cl, Xkr6, ADH6, Cables1, Myof, Otud7b, Fam222a, Cask, Fam76a, Fkbp9, Vopp1, Galnt4, ZNF395, Mtmr9, Fcho2, Plcxd3, Srsf3, Neurog2, Kcnh8, Elk3, Mast4, Dhx33, Ints6l, Ankrd34c,
Cntnap2, Ttpa, Agfg1, Lancl1, Mkrn2, Zfp652, Maoa, Rab3gap2, Bmp4, Mdga2, Cbx1, Slc29a2, Haus2, Brd4, Capns2, Zkscan3, Fbxl18, Oca2, Tusc1, Atp11a, Pik3c3, Gpam, Col9a1, Slc35e1, Tmem144,
Sv2b, Pik3r3, Fut9, Hhla1, Tusc3, Tmem185b, Vgll3, C11ORF87, Cux1, Hbegf, Gabrg1, Serinc1, Diras2, Slc6a17, Strn3, Zc3h12b, Btbd3, Tmprss11d, Mier1, Epha3, Mpzl1, C2ORF69, Sytl4, Sos2, Lamb3,
Grid1, Hdx, Eloa, Slc25a4, Pcnt, Brcc3, Pggt1b, Fcrl1, Hoxd1, Psme3, Fbxo3, Pdhx, Entrep2, Tuba8, Rbm41, Kbtbd7, Lipg, Fbxo33, Aifm1, Angel2, Phip, Cldn10, Trpa1, Obi1, Sema3e,
Mef2c, Hdac8, Casp2, Bnc2, Slitrk3, Gnao1, Rreb1, Neto2, Ier5l, Slc9a2, Jmy, Zdhhc21, Nat8l, Rab8b, Adra1a, Fa2h, Mmp14, Gga3, Rab40b, Scel, Tor2a, Helz, Plekhf2, Ccdc141, Rcbtb2,
Tmem9b, Ogn, Tor1aip2, Dusp7, Eya4, Trpm5, Slc22a23, Impact, Pax3, Srd5a2, Serpinb5, Pbrm1, Tmbim6, Arhgap35, Magt1, Efemp1, Btbd19, Igf1, Colgalt2, Lrrc59, Nup93, Snx16, KIAA1324L, Reps2, Rbms1,
Arl6ip6, Sarnp, Txnrd1, Sntb1, KLLN, Fmr1, Cab39, Bivm, Gmfb, Ank3, Csmd1, Pdk4, Faxc, Smc3, Trim7, Rps6ka6, Fam169b, Tmem132d, Stk40, Rab11a, Pi15, Apold1, Kmt2a, Bmal1, Medag,
Sypl1, Clcn7, Slamf8, Pex12, Acvr2b, Arsb, Prdm10, Lage3, Glra3, Slc49a4, Large1, Utrn, Lmo3, Adgrd1, Hmga2, C1galt1, Shtn1, Wnt16, Slc4a7, Fam181b, Aqp4, Creg2, Mmab, Rab11fip1, Veph1,
Zxdb, Erap1, Arpp19, Eya1, Itpr3, Tsen34, Zfand5, Ptgs1, Cpeb4, Gda, Cul5, Nck1, Hycc2, Scai, ZNF644, Plcb4, Ikzf4, Dcdc5, Spata6, Cdk14, Ocrl, Tmem106b, Chrna2, Dpagt1, Galnt15,
Kcnj2, Rdx, Tbc1d15, Akap11, Gabra1, Clock, Arhgap42, Cbl, Sh3tc2, Agbl2, Git2, Rbbp4, Syn3, Tenm1, Akt3, Gpm6b, Trat1, Rap1gds1, Josd1, Tsc22d3, Cpped1, Rab11fip2, Pde4b, Pter, Commd8,
Phactr2, Ephb2, Tmem181a, Aldob, Asap2, Dcaf12l2, Tent4a, Plag1, Dlst, Rubcn, Mme, Fbrsl1, Esm1, C1ORF115, Spryd7, Dbx2, Dtna, Nexmif, CXORF36, Fam114a1, Arg2, Pakap, Pla2r1, Opcml, Pcyt1b,
Sanbr, Tspan15, Ip6k1, Pde7a, Pmp2, Mob3b, Dsg1a, Col17a1, Mef2a, Atxn7, Ssh2, Dpp9, Golph3l, Scn2b, Rnf32, Klhl2, Slc25a26, Gmnc, Kcnma1, Acvr1c, Apbb1ip, Zbtb41, Slc20a2, Irag1, Arap3,
Tshz2, Fktn, Lpcat2, Arhgap21, Uhrf2, Abcb5, Atg4c, Chst9, Kcnmb2, Aebp2, Adgra1, Lmbr1, Tmf1, Npr3, Rag2, Cpne8, Atad1, FAM133A, Ccdc25, Mak16, Ppp6c, Cipc, Gadl1, Qki, Mmachc,
Stx12, Nrxn1, Dido1, Acsl6, SERPINB4, Ccdc136, Sytl2, Mark3, Ina, Negr1, Tnpo1, Nr3c1, Peak1, Etv5, 4933427D14Rik, Rs1, Hnrnpu, Aicda, Dap, Arpp21, Fasl, Taf5, Calm1, Usp13, Il1r1,
Ptar1, Smoc2, Ky, Il15ra, Pskh1, Far1, Serpinb8, Pirt, KIAA0368, Nf2, Zfp654, Gpr85, Tcf12, Fmn1, Gne, Nup58, Il6st, Gclc, Irf6, Twf1, Pcdh17, Ddit4, Dcc, Mphosph8, Aff4,
Ppp3r2, Dnajc5b, Gal3st3, Ints7, Pdgfra, Tmprss11e, Pth2r, Trmt9b, Megf9, Tet3, Adamts8, Ppp1r10, Anks1b, Eif2ak3, Tlr4, Gpc4, Tmx1, Eif1ax, Samd5, Serinc5, Zbtb44, B3galt2, Dnmt3b, Arid1a, Zyg11b,
Katnal1, Slc9a6, Pard3b, Stam, Gpatch8, Pcdhgb7, Cox15, Ankrd28, Rap2b, Ccser2, Utp25, Zfp24, Plau, Hif1an, Tff1, Ptch1, Smc1a, Mcl1, Dmbx1, Iba57, Ret, Ftsj1, Rgr, Cd4, Ikbkb,
Cyb5r3, Zfp704, Rbm47, Akap7, Pclo, Cops2, Tpm1, Tpte, Rnf169, Jdp2, Zbtb21, Bzw1, Gtpbp1, Pde5a, Errfi1, Tomm70a, Cnot6l, Mturn, Acbd4, Cdk19, Vnn1, Ippk, Entpd7, Cdyl, Clint1,
Evi5, Tm9sf3, Lpgat1, Mylk4, ZNF275, Zdbf2, Cd8a, Flt1, Lrrc58, Timm17b, Rnf24, Mbnl3, Tardbp, Tmem71, Rtn2, Elovl2, C15ORF41, Fyb2, Abce1, Ndufv2, Pkd2, Acap2, Sln, Cert1, Mmaa,
Rtl9, Prpf40a, Slc12a8, Rnf170, Smarcd1, Plek, C11ORF95, Pcgf5, Abhd12, Stat1, Steap2, Zswim2, Ero1a, Sp4, Znrf1, Lysmd4, Scaf11, Sp8, C7ORF43, Zranb2, Rab37, Pelo, PIH1D3, Fgf12, Limd1,
Sos1, Spef2, Vcan, KIAA0040, Abl2, Arhgef37, Rab27b, Casc3, Nufip1, Atp6v0d2, Epha5, Scpep1, Kremen1, Acap3, Osbpl5, Tmpo, Cyp1b1, Egf, Btbd1, Spon1, Fxr1, Tmem236, Klhl28, Zbtb38, Ube2k,
Bclaf1, Abcc12, Rad51ap1, Ptbp1, Tspyl5, Ss18l1, Vsig4, Mob4, Zfp553, Angpt2, Nanos1, Fcamr, Rictor, Peli1, Unc80, Peg10, Pdzd4, Zdhhc20, TPTE2, Syt16, Pkn2, Msh6, Slc12a6, Ykt6, Col4a4,
Lrrc8d, Ube2z, Cdk17, Tmem245, Grk3, Clmp, Tmod3, Cstf2t, Synj1, Pdk3, Atp2b1, Mapk10, Hoxc13, Xkr4, Maf, Ercc6l2, Kctd2, Stbd1, Fut4, Klhl29, Tet2, Syt14, Dctn5, Tes, Flg2,
Nipa1, Gnaq, Plpp5, Aass, Osbpl8, Paip2b, Zxdc, Ppm1d, Hey2, Mef2d, Snph, Frs2, Anln, Phf14, Btn2a2, Man1a2
